PMC6035153-41375 2018 34 MOESM1 ESM.docx-1-GATA1 GATA1
Homo sapiens, Enrichr library Rummagene transcription factors

Study: PMC6035153
Set type: gene sets mined from supplementary tables of open-access papers
Resource: https://rummagene.com/

Genes (21):
- IDH2 (isocitrate dehydrogenase (NADP(+)) 2)
- KIT (KIT proto-oncogene, receptor tyrosine kinase)
- MPL (MPL proto-oncogene, thrombopoietin receptor)
- JAK3 (Janus kinase 3)
- JAK1 (Janus kinase 1)
- HNRNPK (heterogeneous nuclear ribonucleoprotein K)
- JAK2 (Janus kinase 2)
- GATA3 (GATA binding protein 3)
- HRAS (HRas proto-oncogene, GTPase)
- MYD88 (MYD88 innate immune signal transduction adaptor)
- GATA2 (GATA binding protein 2)
- PHF6 (PHD finger protein 6)
- NOTCH1 (notch receptor 1)
- KMT2A (lysine methyltransferase 2A)
- KRAS (KRas proto-oncogene, GTPase)
- NT5C2 (5'-nucleotidase, cytosolic II)
- IL7R (interleukin 7 receptor)
- NPM1 (nucleophosmin 1)
- NRAS (NRAS proto-oncogene, GTPase)
- IDH1 (isocitrate dehydrogenase (NADP(+)) 1)
- KDM6A (lysine demethylase 6A)
